Organism: Homo sapiens
Source: KEA3, STRING.bind library
Content: physical partners from STRING

Interacting proteins (14):
- CNOT7 (CCR4-NOT transcription complex subunit 7)
- CNOT8 (CCR4-NOT transcription complex subunit 8)
- CTBP2 (C-terminal binding protein 2)
- DCAF7 (DDB1 and CUL4 associated factor 7)
- FAM117B (family with sequence similarity 117 member B)
- FAM53C (family with sequence similarity 53 member C)
- PCBD2 (pterin-4 alpha-carbinolamine dehydratase 2)
- PRKACA (protein kinase cAMP-activated catalytic subunit alpha)
- RNF169 (ring finger protein 169)
- STAT3 (signal transducer and activator of transcription 3)
- SUMO2 (small ubiquitin like modifier 2)
- SUMO3 (small ubiquitin like modifier 3)
- SUMO4 (small ubiquitin like modifier 4)
- TROAP (trophinin associated protein)

Kinase: DYRK1B (dual specificity tyrosine phosphorylation regulated kinase 1B)
